Organism: Homo sapiens
Source: ChEA3 tissue library, urinary
Content: genes co-expressed with the factor in samples of this tissue

Co-expressed genes (300):
GAGE12H GAGE12C GAGE12D CASP14 BEST2 SLAMF9 BPIFB4 KIR2DL2 TSPY14P AC226119.4 RP11-603B24.6 MRGPRX4 VCY VCY1B FAM166AP9 RBMY1A1 OR10J3 SIGLEC29P TSPY7P MRGPRX3 GU182355.5 IL20RB PAGE1 KIR2DS2 ZG16B
NOD2 RP3-406C18.2 RP11-566K19.11 DYNLL1P1 RP11-603B24.1 RP11-244B22.7 DEFB4A IGHV1OR15-6 GAST RBMY2QP RNF19BPX RP11-960H2.1 ENPP7P13 RP11-544M22.13 RBMY2TP SDR16C5 IGSF9 KRT16 NANOGP9 MAGEB6B TSPY9 CFAP144P1 RP11-434D2.11 ZNF488 TAGLN2
PPP1R12BP2 RP3-431A14.4 RP11-267M23.7 IGHVIII-11-1 ALOXE3 VSTM2L OR7A1P F11R HOMER2P1 OR10AC1 ERVV-2 TMEM63C RP11-101E5.2 NCSTN RBMX2P4 NGB KIR3DL1 RP11-45D17.1 FAM197Y6 OOSP1P1 DEDD RARRES2P8 IL22RA2 RP11-810K23.10 RP11-263F14.3
PERP AP003385.2 IGFL1 SERPINB5 DLX5 SSX4 SSX4B GLUL KRT14 REG4 RP11-226L15.1 TPSP2 PITPNM3 RP11-48O20.5 USP9YP9 RARRES2P9 RP11-697E23.1 FANCE ZNF735 OR7C1 GPR87 RP11-450H5.4 MRPS21P3 RP11-10E6.1 KIR3DP1
RAET1L OR10J7P MMP28 MGAT1 CDKN2B KLRF2 RP11-344N17.11 EVPLL RP11-332P22.2 AC010141.1 KRT33A A2ML1 CH507-254M2.5 NIPAL4 TTTY25P FXYD3 AC060834.2 SPTSSA AC073621.2 TGM1 KRT16P3 MAGEA6 SDCBP2 RAB7B B4GALT3
RARRES2P6 ZNF736P9Y RP11-72I8.2 IGFL1P1 EPGN BPIFB3 CNOT6LP1 OR7E62P IL1A UPK3B IGHV3-33-2 GPNMB NWD2 DCST2 IFNGR1 OR56A3 LACTBL1 PEX19 TRIM29 AL591704.7 RHOU NBEAP1 COPA IRF6 AC010141.8
BATF NDRG4 USP21 MRPL45P1 CLDN1 GU182360.3 TMEM43 ZC3H12A ARL4A CCK CDC25B MPZL2 CAPN14 BPGM AC073387.2 NTF4 KRT6A VTA1P1 C1orf21 PKP1 PHACTR3 IL20RA NDUFS2 OR9Q2 SSX8P
ROS1 IGSF8 MBOAT7 IFNA12P ZAR1 VASP TSPY2 PRSS21 DLG5 TMBIM1 DCAF13P2 SLC38A1 SSX9P IGHV1OR15-4 RP11-361C13.1 LL0YNC03-29C1.1 TSPY11P RP11-680E19.2 GS1-388B5.4 PSTPIP2 NLRP7 KRT19 TOMM40L OR7E86P KRT34
DASS-312M4.10 GRAMD4P5 KRT17 GAGE12J FAM110A UPK2 FABP5 LINC03040 KLF5 FTH1 GJB3 ADAM20P3 SCNN1B DRD1 AHNAK2 IFNA1 LAD1 EGFR RTN2 B3GNT3 AKR1C2 LYPD6B E2F3 GAS2L2 KIR2DP1
BLCAP CTD-3088G3.8 FBXO4 CPXCR1 SLC38A2 COX7B2 DSC3 CH17-60O17.4 S100A14 C2orf72 GJB6 CTD-3116E22.6 S100A11 OSBPL2 PPP1R1AP2 FRG1EP IL38 SLC1A5 JMJD7 RP11-309H21.4 PFDN2 RBMY1B TMEM45B UNC13D DEFB126
TNS4 KRT16P1 HORMAD1 BNIP3P7 TRMT6 RPL23AP76 MBOAT1 ARMC12 PRELID3B GOT2P1 KRT16P2 UPK3A AC104532.2 RP11-810K23.9 SPANXB1 SOX5P1 RAB38 PHLDA3 RAET1E RP11-404F10.6 KRT24 B3GNT5 CHST2 SOWAHC NCOA3
RP11-314A15.3 PPL ZSCAN12P1 PGBDF KCNK1 CNOT12 ZNF468 AC010141.6 LYLDT1 CCT7P1 CHMP4C AC003682.17 HACD2 TP53I3 KRT6B CTSH RP11-576C2.1 SHC1 RP11-545J16.1 RP11-326L9.2 KRT9 RP11-145O15.2 RP11-959F10.6 RP11-292I17.1 MAOA

Transcription factor: TGIF2LY (TGFB induced factor homeobox 2 like Y-linked)
